GO term: spindle pole
Species: Candida albicans SC5314
Database: Gene Ontology annotations
Description: Either of the ends of a spindle, where spindle microtubules are organized; usually contains a microtubule organizing center and accessory molecules, spindle microtubules and astral microtubules.
Identifier: GO:0000922
Parent terms: is a cellular anatomical structure; part of spindle
Child terms with annotated genes: polar microtubule (2); meiotic spindle pole (5); mitotic spindle pole (1)
Aspect: cellular component
Evidence codes: IBA biological aspect of ancestor; IEA electronic annotation

Genes annotated directly (5):
- SPC97: located in, IEA
- SPC98 (Spc98p): located in, IEA
- IPL1 (aurora kinase): is active in, IBA
- CDC14 (phosphoprotein phosphatase): is active in, IBA
- CDC5 (polo kinase): is active in, IBA

Further genes annotated to more specific terms (5):
SEC8, YPT31, KAR3, CAALFM_C113690CA, DAM1
